proximal dendrite
Danio rerio, Gene Ontology annotations

The dendrite of the dendritic tree that is closest to the neuronal cell body (the soma).

Identifier: GO:1990635
Parent terms: is a dendrite
Aspect: cellular component
Evidence codes: IBA biological aspect of ancestor

Genes annotated directly (1):
- gigyf2 (GRB10 interacting GYF protein 2): is active in, IBA
